Organism: Danio rerio
Source: FishEnrichr library GO Biological Process GeneRIF Predicted zscore
Set type: genes predicted for the term from their co-expression with genes already linked to it

Genes (80):
- ephb4b (eph receptor B4b)
- dtnba (dystrobrevin, beta a)
- col18a1a (collagen type XVIII alpha 1 chain a)
- six3b (SIX homeobox 3b)
- cdk1 (cyclin dependent kinase 1)
- ift54 (intraflagellar transport 54)
- six1b (SIX homeobox 1b)
- selenoh (selenoprotein H)
- krt8 (keratin 8)
- fzd7a (frizzled class receptor 7a)
- socs3a (suppressor of cytokine signaling 3a)
- sox21a (SRY-box transcription factor 21a)
- alcamb (activated leukocyte cell adhesion molecule b)
- rps19 (ribosomal protein S19)
- sec31a (SEC31 homolog A, COPII coat complex component)
- tpm4a (tropomyosin 4a)
- wee1 (WEE1 G2 checkpoint kinase)
- drc4 (dynein regulatory complex subunit 4)
- crip2 (cysteine rich protein 2)
- ajuba (ajuba LIM protein)
- msrb3 (methionine sulfoxide reductase B3)
- dusp6 (dual specificity phosphatase 6)
- rock2a (rho-associated, coiled-coil containing protein kinase 2a)
- pard6gb (par-6 family cell polarity regulator gamma b)
- smo (smoothened, frizzled class receptor)
- creb3l2 (cAMP responsive element binding protein 3 like 2)
- ednraa (endothelin receptor type Aa)
- igf2bp1 (insulin like growth factor 2 mRNA binding protein 1)
- cdx4 (caudal type homeobox 4)
- hells (helicase, lymphoid specific)
- cdk2 (cyclin dependent kinase 2)
- foxj1a (forkhead box J1a)
- myf5 (myogenic factor 5)
- yap1 (Yes1 associated transcriptional regulator)
- dpy30 (dpy-30 histone methyltransferase complex regulatory subunit)
- tfap2a (transcription factor AP-2 alpha)
- meox1 (mesenchyme homeobox 1)
- daw1 (dynein assembly factor with WD repeats 1)
- slit3 (slit homolog 3 (Drosophila))
- amotl2a (angiomotin like 2a)
- nusap1 (nucleolar and spindle associated protein 1)
- cdh2 (cadherin 2, type 1, N-cadherin (neuronal))
- nppa (natriuretic peptide A)
- gpc4 (glypican 4)
- gata5 (GATA binding protein 5)
- jdp2b (Jun dimerization protein 2b)
- jam3b (junctional adhesion molecule 3b)
- inppl1a (inositol polyphosphate phosphatase like 1a)
- ybx1 (Y box binding protein 1)
- myh10 (myosin, heavy chain 10, non-muscle)
- selenon (selenoprotein N)
- wnt5b (wingless-type MMTV integration site family, member 5b)
- naca (nascent polypeptide associated complex subunit alpha)
- cfap53 (cilia and flagella associated protein 53)
- fzd2 (frizzled class receptor 2)
- serpinh1b (serpin peptidase inhibitor, clade H (heat shock protein 47), member 1b)
- cep72 (centrosomal protein 72)
- cad (carbamoyl-phosphate synthetase 2, aspartate transcarbamylase, and dihydroorotase)
- isl2a (ISL LIM homeobox 2a)
- rax (retina and anterior neural fold homeobox)
- slc2a10 (solute carrier family 2 member 10)
- lamb1a (laminin subunit beta 1a)
- efnb2b (ephrin B2b)
- ruvbl2 (RuvB-like AAA ATPase 2)
- cxcl18b (chemokine (C-X-C motif) ligand 18b)
- foxc1b (forkhead box C1b)
- rbm24a (RNA binding motif protein 24a)
- tbx20 (T-box transcription factor 20)
- pes1 (pescadillo ribosomal biogenesis factor 1)
- spry4 (sprouty homolog 4 (Drosophila))
- fgf3 (fibroblast growth factor 3)
- plod1a (procollagen-lysine, 2-oxoglutarate 5-dioxygenase 1a)
- tars1 (threonyl-tRNA synthetase 1)
- sulf1 (sulfatase 1)
- wls (Wnt ligand secretion mediator)
- fezf2 (FEZ family zinc finger 2)
- cetn4 (centrin 4)
- gbx2 (gastrulation brain homeobox 2)
- glrx3 (glutaredoxin 3)
- rpl36 (ribosomal protein L36)

Set: regulation of stem cell proliferation (GO:0072091)
